Organism: Homo sapiens
Source: Probes & Drugs

Targets (7):
- FTL (ferritin light chain): biochemical pActivity 4.5
- MAPK1 (mitogen-activated protein kinase 1): biochemical pActivity 4.6
- HTT (huntingtin): biochemical pActivity 4.45
- KMT2A (lysine methyltransferase 2A): biochemical pActivity 4.55
- RORC (RAR related orphan receptor C): biochemical pActivity 5.15
- MEN1 (menin 1): biochemical pActivity 4.55
- MAPT (microtubule associated protein tau): biochemical pActivity 5.0

Compound: WAY-299862
